# GO0006959 humoral immune response

Organism: Rattus norvegicus
Source: miEAA, miRWalk GO mature

microRNAs (1):
- rno-miR-34a-5p
